rgs16
Homo sapiens, Harmonizome dataset GeneRIF Biological Term Annotations

regulator of G-protein signaling 16. The protein encoded by this gene belongs to the 'regulator of G protein signaling' family. It inhibits signal transduction by increasing the GTPase activity of G protein alpha subunits. It also may play a role in regulating the kinetics of signaling in the phototransduction cascade. [provided by RefSeq, Jul 2008] (NCBI Entrez Gene Database, 6004)

Set type: biological term
Association: gene-biological term associations from literature-supported statements describing functions of genes
Measurement: association by literature curation

Genes (10):
B4GALT3, CXCL12, CXCR4, DAP3, FOSB, RGS16, RGS4, RGSL1, TMEM183A, UCK2
